regulation of neuron migration
Mus musculus, Gene Ontology annotations

Any process that modulates the frequency, rate or extent of neuron migration.

Identifier: GO:2001222
Synonyms: regulation of neuron chemotaxis; regulation of neuronal migration
Parent terms: is a regulation of cell migration
Regulates: regulates neuron migration
Child terms with annotated genes: regulation of motor neuron migration (1); negative regulation of neuron migration (12); positive regulation of neuron migration (24)
Aspect: biological process
Evidence codes: IBA biological aspect of ancestor; IDA direct assay; IEA electronic annotation; IGI genetic interaction; IMP mutant phenotype; ISO sequence orthology; ISS sequence or structural similarity; NAS non-traceable author statement

Genes annotated directly (28):
- Phactr1 (phosphatase and actin regulator 1): involved in, IMP PMID:30256902
- Igsf10 (immunoglobulin superfamily, member 10): involved in, IMP PMID:27137492
- Scrt2 (scratch family zinc finger 2): acts upstream of or within, IMP PMID:23434913 | involved in, IEA
- Ntng1 (netrin G1): involved in, IMP PMID:31692205; IEA
- Sox14 (SRY (sex determining region Y)-box 14): acts upstream of or within, IMP (regulates neuron migration) PMID:22920256
- Zswim6 (zinc finger SWIM-type containing 6): acts upstream of or within, IMP PMID:22028030
- Lrig2 (leucine-rich repeats and immunoglobulin-like domains 2): acts upstream of or within, IGI with Adam17 PMID:26651291; IGI with Neo1 PMID:26651291
- Camk2a (calcium/calmodulin-dependent protein kinase II alpha): involved in, ISS; IEA; ISO
- Unc5d (unc-5 netrin receptor D): acts upstream of or within, IGI with Flrt2 PMID:21673655
- Cdh1 (cadherin 1): acts upstream of or within, IDA PMID:23434913
- Shtn1 (shootin 1): acts upstream of or within, IGI with Kif20b PMID:23864681
- Gpr161 (G protein-coupled receptor 161): involved in, IDA PMID:40737401
- Kif26a (kinesin family member 26A): involved in, IBA; IEA; ISO
- Flrt2 (fibronectin leucine rich transmembrane protein 2): acts upstream of or within, IGI with Unc5d PMID:21673655
- Kif20b (kinesin family member 20B): acts upstream of or within, IGI with Shtn1 PMID:23864681
- Plxnb2 (plexin B2): involved in, IMP PMID:17554007
- Ulk4 (unc-51-like kinase 4): acts upstream of or within, ISO
- Rnf7 (ring finger protein 7): involved in, IMP PMID:24210661
- Vrk1 (vaccinia related kinase 1): involved in, IMP (occurs in cerebral cortex) PMID:25609612
- Scrt1 (scratch family zinc finger 1): acts upstream of or within, IMP PMID:23434913 | involved in, IEA
- Nsmf (NMDA receptor synaptonuclear signaling and neuronal migration factor): involved in, IEA
- Camk2b (calcium/calmodulin-dependent protein kinase II, beta): involved in, IMP PMID:29100089; ISO
- Nkx6-1 (NK6 homeobox 1): acts upstream of or within, IMP (occurs in midbrain; regulates neuron migration) PMID:19592574
- Adam17 (a disintegrin and metallopeptidase domain 17): acts upstream of or within, IGI with Neo1 PMID:26651291; IGI with Lrig2 PMID:26651291
- Ctnna2 (catenin alpha 2): involved in, ISS; IEA; ISO
- Ntng2 (netrin G2): involved in, IMP PMID:31692205; IEA
- Reln (reelin): involved in, NAS PMID:28887403
- Cul5 (cullin 5): involved in, IMP PMID:17974915

Complexes and other annotated entities (1):
- Reelin complex: involved in, NAS PMID:28887403

Further genes annotated to more specific terms (32):
Srgap2, Adgrg1, Zfp609, Rapgef2, Arhgef2, Dab2ip, Nrg3, Wdr62, Gnrh1, Stat3, Tnn, Mapk8ip3, Nexmif, Adat2, Il1r1, Col3a1, Gsk3b, Gpr173, Tbc1d24, Mdk, Arhgap32, Nrg1, Plaa, Flna, Nipbl,
Ptprz1, Pax6, Fbxo31, Sema3a, Erbb4, Mapk8, Sema6a
